Organism: Bos taurus
Source: Gene Ontology annotations
Aspect: biological process
Further genes annotated only to more specific terms: 459
Evidence codes: IEA electronic annotation; ISS sequence or structural similarity

Genes annotated directly (2):
- DNTT (DNA nucleotidylexotransferase): involved in, ISS; IEA
- TREX1 (three prime repair exonuclease 1): involved in, IEA; ISS

Genes annotated directly: involved in, IEA (29):
- REV3L (REV3 like, DNA directed polymerase zeta catalytic subunit)
- RPA2 (replication protein A2)
- TOP2A (DNA topoisomerase II alpha)
- RNF168 (ring finger protein 168)
- HMGB3 (high mobility group box 3)
- F1MF42
- DNASE1L2 (deoxyribonuclease 1 like 2)
- DNA2 (DNA replication helicase/nuclease 2)
- POLE (DNA polymerase epsilon, catalytic subunit)
- TOP2B (DNA topoisomerase II beta)
- POLB (DNA polymerase beta)
- INO80 (INO80 complex ATPase subunit)
- POLE2 (DNA polymerase epsilon 2, accessory subunit)
- EXOSC3 (exosome component 3)
- SPO11 (SPO11 initiator of meiotic double strand breaks)
- NYNRIN (NYN domain and retroviral integrase containing)
- F1N1P2
- DNASE2 (deoxyribonuclease 2, lysosomal)
- DMC1 (DNA meiotic recombinase 1)
- DNASE2B (deoxyribonuclease 2 beta)
- POLG (DNA polymerase gamma, catalytic subunit)
- POLM (DNA polymerase mu)
- ACTR5 (actin related protein 5)
- WRN (WRN RecQ like helicase)
- MYO18A (myosin XVIIIA)
- RAD51 (RAD51 recombinase)
- A0A3Q1MGF7
- EXOSC6 (exosome component 6)
- LOC112442552 (high mobility group protein B3-like)

GO term: DNA metabolic process
Any cellular metabolic process involving deoxyribonucleic acid. This is one of the two main types of nucleic acid, consisting of a long, unbranched macromolecule formed from one, or more commonly, two, strands of linked deoxyribonucleotides.
Identifier: GO:0006259
Synonyms: cellular DNA metabolism; DNA metabolism
Parent terms: is a nucleic acid metabolic process
Child terms with annotated genes: telomere maintenance (57); DNA double-strand break processing (12); DNA strand displacement (1); formation of extrachromosomal circular DNA (5); DNA replication (136); DNA topological change (9); DNA replication initiation (23); DNA repair (316); base-excision repair, AP site formation (3); base-excision repair, gap-filling (2); nucleotide-excision repair, DNA gap filling (4); DNA damage tolerance (25); DNA modification (7); DNA catabolic process (21); DNA recombination (152); DNA integration (5); DNA strand elongation (14); mitochondrial DNA metabolic process (11); DNA replication, Okazaki fragment processing (2); meiotic DNA double-strand break formation (6); DNA strand invasion (5); DNA protection (3); maintenance of DNA repeat elements (3); DNA-templated DNA replication maintenance of fidelity (46); resolution of DNA recombination intermediates (7); DNA biosynthetic process (58); G-quadruplex DNA formation (1); DNA strand resection involved in replication fork processing (4); chromosomal 5-methylcytosine DNA demethylation pathway (3)
